barrel chest
Mus musculus, Mouse Genome Informatics, Mammalian Phenotype annotations of single-gene genotypes

distended circumference of the thoracic and abdominal areas

Identifier: MP:0001268
Parent terms: is a enlarged chest

Genes whose perturbation gives this phenotype (3):
- Nkx3-2 (NK3 homeobox 2): Nkx3-2<tm1.1Tlu>/Nkx3-2<tm1.1Tlu> PMID:10572046; Nkx3-2<tm1Tlu>/Nkx3-2<tm1Tlu> PMID:10572046
- Sox11 (SRY (sex determining region Y)-box 11): Sox11<tm1Weg>/Sox11<tm1Weg> PMID:15254231
- Ccn3 (cellular communication network factor 3): Ccn3<tm1Cabo>/Ccn3<+> PMID:18289368; Ccn3<tm1Cabo>/Ccn3<tm1Cabo> PMID:18289368
